Organism: Homo sapiens
Source: GenCC gene-disease validity submissions

Genes (1):
- HOXD13 (homeobox D13): strong (autosomal dominant, PanelApp Australia) PMID:32509852 PMID:34777468

Disease: brachydactyly type D
Identifier: MONDO:0007222
